Organism: Danio rerio
Source: Gene Ontology annotations
Aspect: biological process
Evidence codes: IBA biological aspect of ancestor; IGI genetic interaction

Genes annotated directly (4):
- tlcd3bb (TLC domain containing 3Bb): acts upstream of or within, IGI with ZFIN:ZDB-GENO-240603-7 PMID:34984324
- camk1a (calcium/calmodulin dependent protein kinase Ia): involved in, IBA
- tlcd3ba (TLC domain containing 3Ba): acts upstream of or within, IGI with ZFIN:ZDB-GENO-240603-7 PMID:34984324
- cttnbp2 (cortactin binding protein 2): involved in, IBA

Further genes annotated to more specific terms (47):
abhd17ab, abhd17c, arhgap32a, arhgap32b, arhgap33, arhgap44a, arhgap4b, caprin2, ccdc141, clstn1, clstn2a, clstn2b, clstn3, cpeb3, ctnna2, ephb3a, gan, grid1a, grid1b, grid2, lin7a, lrrc4ba, lrrc4bb, lzts3a, lzts3b,
mycbp2, negr1, obsl1b, pdzd11, si:zfos-741a10.3, sipa1l1, slitrk1, slitrk2, slitrk3b, slitrk4, slitrk5b, slitrk6, smn1, srgap1a, srgap2, srgap3, srpx2, tanc1a, tecpr2, tncb, vcam1a, vps35

GO term: regulation of synapse organization
Any process that modulates the physical form of a synapse, the junction between a neuron and a target (neuron, muscle, or secretory cell).
Identifier: GO:0050807
Synonyms: regulation of synapse organisation; regulation of synapse structure
Parent terms: is a regulation of cellular component organization; part of regulation of synapse structure or activity
Regulates: regulates synapse organization
Child terms with annotated genes: regulation of synapse structural plasticity (1); regulation of synapse assembly (34); regulation of presynapse organization (2); regulation of postsynapse organization (15); regulation of neuromuscular junction development (7); negative regulation of synapse organization (1)
